RPS6KA5 (ribosomal protein S6 kinase A5)
Homo sapiens, KEA3, GTEx.coexp library

Content: genes co-expressed with the kinase across GTEx samples

Co-expressed genes (300):
ACTG2, ACTR1A, ADAMTS19-AS1, ADCY5, AFF3, AGL, AMOTL1, ANKRD27, ANKRD39, ANKS1A, ANTXR2, AP1S2, ARHGEF26, ARMC1, ARMC8, ASB2, ASB8, ASH1L, ATE1, ATL2, BCL2L13, BECN1, BIN1, BMP3, BRD3,
BTC, C1orf21, C22orf39, C3orf70, CACNA1H, CACNA2D1, CACNB2, CAMK2G, CAP2, CASTOR3P, CBLL1, CBX7, CCDC127, CCDC85C, CEP68, CFL2, CHCHD4, CHMP3, CHRM3, CIART, CIPC, CKB, CLASP1, CLCN4, CLIP1,
CLIP4, CNST, COBL, COL4A5, COL4A6, COQ7, COX20, CRBN, CSDE1, CUEDC1, CYSLTR1, DAAM2, DDX19A, DES, DGKG, DIP2C, DIPK1A, DIS3L, DIXDC1, DMD, DNAAF9, DNAJB5, DPF2, DPP8, DPYSL3,
EHBP1L1, EIF4E3, EML1, ENOX1, EPHA7, EPM2A, FAM124A, FAM13C, FAM168B, FAN1, FAXC, FBXO30, FENDRR, FNBP1, FOXF1, FOXF2, FOXP2, FXR2, FZD7, G3BP2, GDE1, GDNF, GLYR1, GNAZ, GPALPP1,
GPATCH8, GPR155, GPR21, GYG1, H2AZ2, HBS1L, HDAC4, HERC1, HERC2, HERC3, HINT3, HLF, HOXA4, HPSE2, HSPB8, INPP5A, JMY, JPH2, KAT14, KAT2B, KCNB1, KCNMA1, KCNMB1, KCNQ4, KDM3B,
KIAA0232, KIAA0408, KIAA1143, KIF1B, KLHL23, KPNA3, KPNA4, LINC00163, LINC01003, LINC01695, LRRC47, LSM11, MAP3K20, MAP7D1, MARF1, MBD5, MBNL1-AS1, MEF2D, MIR4458HG, MITF, MXI1, MYH11, MYLK, MYORG, NAA30,
NACC2, NBEA, NBN, NCAM1-AS1, NCOA1, NEMF, NFIC, NIBAN1, NIPSNAP2, NKX6-1, NOS1, NRP2, NRXN3, NT5DC3, NTN1, NXPE3, PADI2, PALLD, PAQR3, PCDHAC2, PDLIM3, PELI3, PGM5, PITX2, PLA2G2C,
PLCB1, PLCD4, PLCL1, PLEKHO1, POPDC1, POPDC1-AS1, PPM1A, PPM1B, PPM1L, PPP1CB, PPP1R12A, PPP1R12B, PPP1R2, PPP1R9A, PPP3CB, PRKAA2, PRKAB2, PRKN, PRKRA, PRUNE2, PTBP2, PTCHD1, PURB, PYGB, PYGO1,
RAB12, RAB4A, RAB5B, RAB9B, RAD21, RAP1A, RARB, RBSN, RGMA, RGMB, RNF103, RNF150, RPRD2, RPTOR, RSPO3, RTF1, RTL6, RTN2, RYR3, SACK1D, SCHIP1, SEMA3A, SEMA3E, SETD3, SGCB,
SLC12A2-DT, SLC25A12, SLC25A5-AS1, SLC2A12, SLC2A4, SLC38A1, SLITRK3, SLMAP, SMC2-DT, SMTN, SNAPC5, SNHG6, SNX15, SNX27, SOBP, SORBS1, SOS2, SPOP, SSBP2, STON1, STRN3, SVIL, SYDE2, SYNC, SYNM,
SYNPO2, TAB1, TAB2, TACR2, TAF9B, TARS3, TECPR2, TMEM74, TOB1-AS1, TOMM70, TOP2B, TOR1AIP1, TPM1, TRAPPC13, TRIM23, TTC23, TTC28-AS1, TTC33, TTC7B, TTLL11, UBAC1, UBE2G1, UBE3A, UBE4B, UBR3,
USF3, USP12, USP47, USP54, VAPB, VEZF1, VPS4A, VPS72, WBP4, WDR44, WDR82, WLS, WNT9A, ZFYVE9, ZHX3, ZMYND11, ZNF106, ZNF142, ZNF181, ZNF425, ZNF510, ZNF585A, ZNF747, ZNF835, ZYG11B
